Organism: Rattus norvegicus
Source: Gene Ontology annotations
Aspect: biological process
Evidence codes: IEA electronic annotation; ISO sequence orthology; ISS sequence or structural similarity

Genes annotated directly (7):
- Mir218-1 (microRNA 218-1): acts upstream of or within, ISO
- Rhoa (ras homolog family member A): involved in, ISS; ISO
- Slit3 (slit guidance ligand 3): involved in, ISO
- Robo1 (roundabout guidance receptor 1): involved in, IEA; ISS; ISO
- Mir218-2 (microRNA 218-2): acts upstream of or within, ISO
- Slit2 (slit guidance ligand 2): involved in, ISO
- Myo9b (myosin IXb): involved in, ISS; ISO

GO term: Roundabout signaling pathway
The series of molecular signals initiated by a SLIT protein binding to a Roundabout (ROBO) family receptor on the surface of a target cell, and ending with the regulation of a downstream cellular process, e.g. transcription.
Identifier: GO:0035385
Synonyms: ROBO signaling pathway; ROBO/SLIT signaling pathway; Roundabout signalling pathway
Parent terms: is a cell surface receptor signaling pathway
